Organism: Xenopus tropicalis
Source: Alliance of Genome Resources disease annotations
Evidence codes: IEA electronic annotation

Associated genes (12):
- ccnd1 (cyclin D1): implicated via orthology, IEA based on CCND1 (Hsa)
- epas1 (endothelial PAS domain protein 1): marker via orthology, IEA based on EPAS1 (Hsa)
- hif1a (hypoxia inducible factor 1 subunit alpha): implicated via orthology, IEA based on HIF1A (Hsa)
- LOC100489735 (matrix metalloproteinase-18): implicated via orthology, IEA based on MMP3 (Hsa)
- LOC100491214 (matrix metalloproteinase-18): implicated via orthology, IEA based on MMP3 (Hsa)
- slc18a1 (solute carrier family 18 member A1): marker via orthology, IEA based on SLC18A1 (Hsa)
- slc18a1.3 (solute carrier family 18 member A1 gene 3): marker via orthology, IEA based on SLC18A1 (Hsa)
- slc18a1.4 (solute carrier family 18 member A1 gene 4): marker via orthology, IEA based on SLC18A1 (Hsa)
- slc18a1.5 (solute carrier family 18 member A1 gene 5): marker via orthology, IEA based on SLC18A1 (Hsa)
- slc18a1.7 (solute carrier family 18 member A1 gene 7): marker via orthology, IEA based on SLC18A1 (Hsa)
- slc18a1.8 (solute carrier family 18 member A1 gene 8): marker via orthology, IEA based on SLC18A1 (Hsa)
- vhl: implicated via orthology, IEA based on VHL (Hsa), Vhl (Dme), Vhl (Mmu), vhl (Dre), vhl-1 (Cel)

Disease: von Hippel-Lindau disease
An autosomal dominant disorder caused by mutations in a tumor suppressor gene. This syndrome is characterized by abnormal growth of small blood vessels leading to a host of neoplasms. They include HEMANGIOBLASTOMA in the RETINA; CEREBELLUM; and SPINAL CORD; PHEOCHROMOCYTOMA; pancreatic tumors; and renal cell carcinoma (see CARCINOMA, RENAL CELL). Common clinical signs include HYPERTENSION and neurological dysfunctions.
Identifier: DOID:14175
Synonyms: angiomatosis retinae; Familial Cerebelloretinal Angiomatosis; familial cerebello retinal angiomatosis; Hippel-Lindau disease; Hippel-Lindau syndrome; Lindau's disease
Parent terms: is a hemangioblastoma; is a Neurocutaneous Syndromes; is a Angiomatosis
